# 20976176-Table1

Organism: Homo sapiens
Source: Harmonizome dataset GeneSigDB Published Gene Signatures
Set type: PubMedID
Association: gene-PubMedID associations by PubMedID of publication reporting gene signature
Measurement: association by data aggregation

Genes (37):
ABCA13, ACTA1, ADA2, ATP2A1, CHGA, CKM, CYBB, EDN3, EEF1A2, EGR1, ERP27, FOS, FOSB, GLIS3-AS1, GPNMB, GSTT1, HADHA, HLA-DQA1, HLA-DQB1, IGHG4, IGSF1, JCHAIN, KLF4, LYZ, MS4A6A,
MYBPC1, OTULINL, PABPC1, PAX8, PCSK2, PRKCE, RARRES1, RASD1, RNASE6, SFRP2, TCAP, TNNC2

Study: PMID:20976176
Link: http://genesigdb.org/genesigdb/signaturedetail.jsp?signatureId=20976176-Table1
